Organism: Homo sapiens
Source: Enrichr library Rare Diseases AutoRIF ARCHS4 Predictions
Set type: genes associated with a disease
Resource: https://amp.pharm.mssm.edu/geneshot/

Genes (200):
AARS1, ABCA2, ACAP3, ACTN4, ADRM1, AGT, AHCY, AKAP8L, AKT1, ALDH4A1, ANAPC2, AP1B1, AP2M1, AP3D1, APH1A, APOA2, ARF3, ARFGAP1, ARHGEF25, ASGR2, ATG9A, ATP13A2, ATXN2L, ATXN7L3, BAG6,
BCL2L2, BOK, BSG, BTBD2, CABIN1, CALM3, CAMKK2, CAMTA2, CAPN1, CAPNS1, CARM1, CCAR2, CDC37, CENPB, CERS2, CIC, CLASRP, CLPTM1, CLSTN3, CLUH, COPG1, CPSF1, CSNK1G2, DCAF15, DCTN1,
DGCR2, DGKZ, DHX38, DLG4, DNAJB2, DNAJC5, DNM2, EEF2, EIF3B, EIF3C, EIF4H, ENTPD6, ERF, ESRRA, F2, FAM168B, FBXL19, FBXO2, FBXO41, FGA, FGB, FGG, FLII, FLOT1, FURIN,
GAK, GANAB, GCN1, GIT1, GLUD1, GNB1, GNB2, GPX2, GRINA, GRK2, HCN2, HIRA, HMGCS2, HNRNPL, IGSF8, ILRUN, INF2, INTS1, ISY1-RAB43, ITPK1, KAT2A, KCNJ9, KCTD2, KDM5C, KHSRP,
KLC2, KLF16, KLHDC3, LRP5, LYNX1, MAPK8IP3, MINK1, MLF2, MOGS, MTSS2, NACC1, NCDN, NCLN, NDRG2, NELFB, NEURL4, NOMO1, NOMO2, NOP9, NUCB1, OGFR, P4HB, PACSIN2, PBX2, PC,
PCYT2, PES1, PI4KA, PIP5K1C, PLEKHM2, PNPLA6, POLRMT, POR, PPP1R12C, PPP1R9B, PPP3R1, PPP6R1, PPP6R2, PRKAR1B, PRKCSH, PRPF19, PRRC2A, PSMD3, PTBP1, PTGES2, PTPA, RAB1B, RAB35, RANGAP1, RAP1GAP,
RER1, REXO1, RPS6KA4, RUSF1, RXRA, SART1, SBF1, SCAF1, SDF4, SEC61A1, SEPTIN9, SH3GLB2, SKIC2, SLC25A23, SLC27A4, SLC39A7, SLC4A2, SMG5, SMLR1, SNRNP70, SREBF2, STRN4, SUPT5H, SUPT6H, SURF4,
TAOK2, TBC1D9B, TJP2, TKT, TLE5, TM9SF4, TMEM259, TOLLIP, TPD52L2, TRAF7, TRIM28, U2AF2, UPF1, USF2, USP19, USP5, VARS1, VCP, VTN, WBP2, XAB2, ZC3H7B, ZDHHC5, ZER1, ZNF865

Gene set: Boerhaave syndrome
